Organism: Homo sapiens
Source: miEAA, miRWalk GO mature

microRNAs (27):
hsa-let-7a-5p, hsa-let-7b-5p, hsa-let-7c-3p, hsa-miR-1-3p, hsa-miR-100-5p, hsa-miR-1226-5p, hsa-miR-125a-3p, hsa-miR-125b-5p, hsa-miR-128-3p, hsa-miR-130b-3p, hsa-miR-155-5p, hsa-miR-15a-5p, hsa-miR-16-5p, hsa-miR-196a-5p, hsa-miR-19b-3p, hsa-miR-26b-5p, hsa-miR-30a-5p, hsa-miR-30c-5p, hsa-miR-320a-3p, hsa-miR-335-5p, hsa-miR-361-5p, hsa-miR-374b-5p, hsa-miR-455-3p, hsa-miR-503-5p, hsa-miR-769-3p,
hsa-miR-877-3p, hsa-miR-9-5p

microRNA set: GO0033180 proton transporting v type atpase v1 domain
